microRNA set: PLCB1
Species: Homo sapiens
Database: miEAA, NPInter precursor

microRNAs (1):
- hsa-mir-30c-1
